Organism: Caenorhabditis elegans
Source: Alliance of Genome Resources disease annotations
Evidence codes: IEA electronic annotation

Associated genes (6):
- gly-1 (Core-2/I-Branching enzyme): implicated via orthology, IEA based on GCNT2 (Hsa)
- gly-15 (Beta-1,3-galactosyl-O-glycosyl-glycoprotein beta-1,6-N-acetylglucosaminyltransferase 3): implicated via orthology, IEA based on GCNT2 (Hsa)
- gly-16 (GLYcosylation related): implicated via orthology, IEA based on GCNT2 (Hsa)
- gly-17 (GLYcosylation related): implicated via orthology, IEA based on GCNT2 (Hsa)
- gly-18 (GLYcosylation related): implicated via orthology, IEA based on GCNT2 (Hsa)
- gly-19 (C-type lectin domain-containing protein): implicated via orthology, IEA based on GCNT2 (Hsa)

Disease: cataract 13 with adult i phenotype
A cataract that has material basis in homozygous or compound heterozygous mutation in the GCNT2 gene on chromosome 6p24.
Identifier: DOID:0110242
Synonyms: adult i blood group phenotype; Adult i Blood Group with Congenital Cataract; ADULT i BLOOD GROUP WITH OR WITHOUT CONGENITAL CATARACT; CTRCT13; GCNT2-RELATED CONDITION
Parent terms: is a autosomal recessive disease; is a cataract
